# absent anterior definitive endoderm

Organism: Mus musculus
Source: Mouse Genome Informatics, Mammalian Phenotype annotations of single-gene genotypes

absence of the mesendoderm which first migrates from the node and which gives rise to the gut

Genes whose perturbation gives this phenotype (2):
- Cnbp (cellular nucleic acid binding protein): Cnbp<m1Hrb>/Cnbp<m1Hrb> PMID:12588852
- Cripto (cripto, EGF-CFC family member): Cripto<tm1Mms>/Cripto<tm2Mms> PMID:16291788; Cripto<tm2Mms>/Cripto<tm2.1Mms> PMID:16291788

Identifier: MP:0013185
Synonyms: absent ADE
Parent terms: is a abnormal anterior definitive endoderm morphology
